Organism: Homo sapiens
Source: Gene Ontology annotations
Aspect: cellular component
Evidence codes: IBA biological aspect of ancestor; IDA direct assay

Genes annotated directly (3):
- RACGAP1 (Rac GTPase activating protein 1): part of, IDA PMID:11782313; IDA PMID:16236794; IBA
- KIF23 (kinesin family member 23): part of, IDA PMID:11782313; IDA PMID:16236794
- ECT2 (epithelial cell transforming 2): part of, IDA PMID:16236794

GO term: centralspindlin complex
A heterotetrameric protein complex playing a key role in the formation of the central spindle in mitosis. Made up of two molecules each of a mitotic kinesin (ZEN-4 in Caenorhabditis elegans or MKLP1 in mammals) and of two molecules each of a GTPase activating protein (GAP) factor (CYK-4 in Caenorhabditis elegans or MgcRacGAP in mammals).
Identifier: GO:0097149
Parent terms: is a intracellular protein-containing complex; part of mitotic spindle
